# PMC10242764-CCHTS-26-1560 SD1.pdf-21-CREB1 CREB1

Organism: Homo sapiens
Source: Enrichr library Rummagene transcription factors
Set type: gene sets mined from supplementary tables of open-access papers
Resource: https://rummagene.com/

Genes (29):
- COL1A1 (collagen type I alpha 1 chain)
- ABCB1 (ATP binding cassette subfamily B member 1)
- CASP3 (caspase 3)
- CASP7 (caspase 7)
- ARRB2 (arrestin beta 2)
- ALDH1A1 (aldehyde dehydrogenase 1 family member A1)
- ASNS (asparagine synthetase (glutamine-hydrolyzing))
- CCL2 (C-C motif chemokine ligand 2)
- BCL2L1 (BCL2 like 1)
- BAX (BCL2 associated X, apoptosis regulator)
- CCN2 (cellular communication network factor 2)
- CDKN1A (cyclin dependent kinase inhibitor 1A)
- CASP8 (caspase 8)
- CASP9 (caspase 9)
- ATP2A2 (ATPase sarcoplasmic/endoplasmic reticulum Ca2+ transporting 2)
- ADRB2 (adrenoceptor beta 2)
- ADRB1 (adrenoceptor beta 1)
- BCL2 (BCL2 apoptosis regulator)
- APOE (apolipoprotein E)
- ADRB3 (adrenoceptor beta 3)
- CCND1 (cyclin D1)
- CAT (catalase)
- ABCG2 (ATP binding cassette subfamily G member 2 (JR blood group))
- COL3A1 (collagen type III alpha 1 chain)
- AGT (angiotensinogen)
- ATP1A1 (ATPase Na+/K+ transporting subunit alpha 1)
- CAV1 (caveolin 1)
- BDNF (brain derived neurotrophic factor)
- AKT1 (AKT serine/threonine kinase 1)

Study: PMC10242764
